GR 113808
Homo sapiens, DSigDB

Evidence: PubChem bioassay activity

Targets (3):
- CYP1A2 (cytochrome P450 family 1 subfamily A member 2)
- HTR4 (5-hydroxytryptamine receptor 4)
- CFTR (CF transmembrane conductance regulator): AC50_uM 50.0 uM
